Organism: Sus scrofa
Source: Gene Ontology annotations
Aspect: biological process
Evidence codes: IEA electronic annotation

Genes annotated directly (1):
- LRP5 (LDL receptor related protein 5): involved in, IEA

Further genes annotated to more specific terms (12):
- PFKP (phosphofructokinase, platelet)
- GPI (glucose-6-phosphate isomerase)
- PFKM (phosphofructokinase, muscle)
- PGK1 (phosphoglycerate kinase 1)
- HK2 (hexokinase 2)
- GAPDH (glyceraldehyde-3-phosphate dehydrogenase)
- ALDOA (aldolase, fructose-bisphosphate A)
- ENO3 (enolase 3)
- TPI1 (triosephosphate isomerase 1)
- PKM (pyruvate kinase M1/2)
- PFKL (phosphofructokinase, liver type)
- PGAM1 (phosphoglycerate mutase 1)

GO term: glucose catabolic process
The chemical reactions and pathways resulting in the breakdown of glucose, the aldohexose gluco-hexose.
Identifier: GO:0006007
Synonyms: glucose breakdown; glucose catabolism; glucose degradation
Parent terms: is a glucose metabolic process; is a hexose catabolic process
Child terms with annotated genes: canonical glycolysis (12)
